# Methylmalonic Aciduria and Homocystinuria

Organism: Rattus norvegicus
Source: Rat Genome Database disease ontology annotations
Evidence codes: ISO sequence orthology

Genes annotated directly (2):
- Mmachc (metabolism of cobalamin associated C): ISO from CTD PMID:19700356
- Prdx1 (peroxiredoxin 1): ISO from CTD

Further genes annotated to more specific terms (7):
Tsen54, Lmbrd1, Mmadhc, Mtr, Hcfc1, Abcd4, Thap11

Identifier: DOID:9005614
Synonyms: Methylmalonic acidemia with homocystinuria
Parent terms: is a methylmalonic acidemia; is a homocystinuria
Child terms with annotated genes: methylmalonic aciduria and homocystinuria type cblC (4); methylmalonic aciduria and homocystinuria type cblD (2); methylmalonic aciduria and homocystinuria type cblF (1); methylmalonic aciduria and homocystinuria type cblG (1); methylmalonic acidemia and homocysteinemia cblX type (1); Methylmalonic Aciduria and Homocystinuria, cblJ Type (1); Methylmalonic Aciduria and Homocystinuria, cblL Type (1)
